# GOBP_EMBRYONIC_ORGAN_DEVELOPMENT

Organism: Homo sapiens
Source: MSigDB 2026.2.Hs, GO biological process

embryonic organ development

Members (253):
ACVR1, ALDH1A3, ALX1, ANKRD24, APELA, APLNR, ASB2, ASCL2, ATF4, ATP6V1B1, ATP8A2, BBS4, BBS5, BBS7, BLOC1S2, BMP5, BMP7, BMPR1A, CASP8, CCDC39, CCDC40, CDC40, CDC42, CEP290, CHD7,
CHRD, CITED2, CLRN2, COBL, COL2A1, CRB2, CTNNB1, CXCL8, DCANP1, DLL1, DNAAF1, DNAAF19, DSCAML1, DVL1, DVL2, DYNC2I1, E2F7, E2F8, ECE1, EDN1, EDNRA, EFEMP1, EIF4A3, EN1, EN2,
ENG, EOMES, EPHB2, ERCC2, ERCC3, EYA1, FBN1, FBN2, FGFR2, FLT3LG, FOLR1, FOXE1, FOXF1, FOXF2, FOXH1, FOXL2, FOXN4, FUZ, FZD5, GATA3, GATA4, GCM1, GDNF, GGNBP2, GLI2,
GLI3, GSC, HAND1, HES1, HEY1, HEY2, HIPK1, HIPK2, HOXA1, HOXA11, HOXA3, HOXA4, HOXA9, HOXB3, HOXB4, HOXB7, HOXB9, HOXC11, HOXC4, HOXC9, HOXD11, HOXD3, HOXD4, HOXD9, HPN,
HSCB, HSD17B7, ID2, ID3, IFT122, IGF2, IHH, IL3, IRX5, KCNQ1, KDM1A, KDM2B, KDR, KIT, KITLG, KMT2A, LHX1, LMO2, MBD2, MBD3, MEF2C, MEGF8, MESP1, MFAP2, MFAP5,
MICAL2, MKKS, MTHFD1, MTHFD1L, MYO3A, MYO3B, MYO6, NDRG4, NECTIN1, NECTIN3, NES, NEUROD1, NEUROG1, NIPBL, NKX2-5, NKX2-6, NOG, NOTCH1, NOTCH2, NPHP3, OSR1, OSR2, OTOP1, PAX2, PAX8,
PBX1, PBX2, PBX3, PBX4, PCSK5, PDGFA, PDGFB, PDGFRA, PDGFRB, PDZD7, PHACTR4, PITX2, PKD1, PKD2, PKDCC, PLK4, PLS1, PLXNA4, POLE, POU3F4, PPIL1, PPP1R35, PRICKLE1, PROX1, RAD23B,
RARB, RARG, RARRES2, RBP4, RBPJ, RBPMS2, REST, RNF112, RNF207, RPL10, RYR2, SALL1, SCT, SETDB2, SH2B3, SHH, SIX1, SIX2, SIX3, SLC44A4, SMO, SOBP, SOD1, SOX11, SOX15,
SOX17, SOX18, SOX9, SPARC, SRF, STIL, STOX1, STRA6, STRC, TAF10, TAL1, TBC1D23, TBX1, TBX18, TBX2, TBX20, TBX3, TBX4, TCAP, TCF21, TEAD1, TEAD2, TEAD3, TEAD4, TFAP2A,
TFEB, TGFB1, TGFB2, TGFBR1, TGFBR2, TH, THOC5, TIFAB, TMED2, TMIE, TNF, TPO, TPRN, TTC39C, TWIST1, USH1C, UTP25, VANGL2, VEGFA, WHRN, WNT1, WNT16, WNT5A, WNT7B, ZFPM1,
ZIC1, ZIC3, ZNF568

Exact source: GO:0048568
